Compound: ATROPINE
Species: Homo sapiens
Database: DGIdb

Targets (12):
- CHRM2 (cholinergic receptor muscarinic 2): inhibitor; ChEMBL, GuideToPharmacology, TEND, TdgClinicalTrial
- CXCL10 (C-X-C motif chemokine ligand 10): NCI
- F2R (coagulation factor II thrombin receptor): NCI
- GUCA2A (guanylate cyclase activator 2A): NCI
- CYP3A5 (cytochrome P450 family 3 subfamily A member 5): NCI
- ADRA2A (adrenoceptor alpha 2A): inhibitor; GuideToPharmacology
- AR (androgen receptor): DTC
- CYP19A1 (cytochrome P450 family 19 subfamily A member 1): NCI
- CHRM4 (cholinergic receptor muscarinic 4): inhibitor; GuideToPharmacology, TEND, TdgClinicalTrial
- CHRM1 (cholinergic receptor muscarinic 1): inhibitor; ChEMBL, DTC, GuideToPharmacology, TEND, TdgClinicalTrial
- CHRM5 (cholinergic receptor muscarinic 5): inhibitor; GuideToPharmacology, TEND, TTD, TdgClinicalTrial
- CHRM3 (cholinergic receptor muscarinic 3): inhibitor; ChEMBL, GuideToPharmacology, TEND, TdgClinicalTrial
